Organism: Rattus norvegicus
Source: miEAA, GO Annotations indirect mature

microRNAs (13):
rno-let-7a-5p rno-let-7b-5p rno-let-7c-5p rno-let-7d-3p rno-let-7i-5p rno-miR-129-5p rno-miR-138-5p rno-miR-185-5p rno-miR-223-3p rno-miR-320-3p rno-miR-378a-5p rno-miR-382-5p rno-miR-92a-3p

microRNA set: lens fiber cell development (GO:0070307)
